Organism: Mus musculus
Source: Mouse Genome Informatics, Mammalian Phenotype annotations of single-gene genotypes

Genes whose perturbation gives this phenotype (15):
- Apaf1 (apoptotic peptidase activating factor 1): Apaf1<Gt(IRESBetageo)XIX18Pgr>/Apaf1<Gt(IRESBetageo)XIX18Pgr> PMID:9753320
- Fgf8 (fibroblast growth factor 8): Fgf8<tm1.1Mrt>/Fgf8<tm1.2Mrt> PMID:9462741
- Foxg1 (forkhead box G1): Foxg1<tm1M>/Foxg1<tm1M> PMID:7605629
- Hesx1 (homeobox gene expressed in ES cells): Hesx1<tm1Icar>/Hesx1<tm1Icar> PMID:19093031; Hesx1<tm1Icar>/Hesx1<tm1Icar> PMID:22007134; Hesx1<tm3Jpmb>/Hesx1<tm3Jpmb> PMID:19093031; 3 more
- Hhat (hedgehog acyltransferase): Hhat<Tg(TFAP2A-cre)1Will>/Hhat<Tg(TFAP2A-cre)1Will> PMID:23055936
- Hhex (hematopoietically expressed homeobox): Hhex<tm1Rbe>/Hhex<tm1Rbe> PMID:10804184
- Hsd17b7 (hydroxysteroid (17-beta) dehydrogenase 7): Hsd17b7<tm1Gibo>/Hsd17b7<tm1Gibo> PMID:18669642
- Lrp2 (low density lipoprotein receptor-related protein 2): Lrp2<tm1Her>/Lrp2<tm1Her> PMID:8710893
- Mecom (MDS1 and EVI1 complex locus): Mecom<tm1Mmor>/Mecom<tm1Mmor> PMID:9256345
- Numb (NUMB endocytic adaptor protein): Numb<tm1.1Ynj>/Numb<tm1.1Ynj> PMID:10841580
- Pax3 (paired box 3): Pax3<Sp>/Pax3<Sp>
- Pgap1 (post-GPI attachment to proteins 1): Pgap1<tm1Asp>/Pgap1<tm1Asp> PMID:19593386; Pgap1<oto>/Pgap1<oto> PMID:10529425; Pgap1<oto>/Pgap1<tm1Asp> PMID:19593386; 1 more
- Psen1 (presenilin 1): Psen1<tm1Shn>/Psen1<tm1Shn> PMID:9160754
- Rest (RE1-silencing transcription factor): Rest<tm1And>/Rest<tm1And> PMID:9771705
- Tctn1 (tectonic family member 1): Tctn1<Gt(KST296)Byg>/Tctn1<Gt(KST296)Byg> PMID:16357211

Phenotype: small embryonic telencephalon
reduced size of the paired diverticula of the embryonic telencephalon, from which the forebrain develops
Identifier: MP:0000936
Synonyms: small telencephalic vesicles
Parent terms: is a abnormal telencephalon development
